Organism: Mus musculus
Source: Gene Ontology annotations
Aspect: biological process
Evidence codes: IBA biological aspect of ancestor; IEA electronic annotation; IMP mutant phenotype; ISO sequence orthology

Genes annotated directly (4):
- Cd160 (CD160 antigen): involved in, IEA
- Dpp4 (dipeptidylpeptidase 4): involved in, ISO
- Rasgrp4 (RAS guanyl releasing protein 4): involved in, IMP PMID:26982501; IBA
- Sh2d1b1 (SH2 domain containing 1B1): involved in, IMP PMID:20962259

Further genes annotated to more specific terms (36):
- Ap1g1 (adaptor protein complex AP-1, gamma 1 subunit)
- Bid (BH3 interacting domain death agonist)
- Cadm1 (cell adhesion molecule 1)
- Cd226 (CD226 antigen)
- Clnk (cytokine-dependent hematopoietic cell linker)
- Crtam (cytotoxic and regulatory T cell molecule)
- Gimap3 (GTPase, IMAP family member 3)
- Gimap5 (GTPase, IMAP family member 5)
- H2-M3 (histocompatibility 2, M region locus 3)
- H60b (histocompatibility 60b)
- Il12a (interleukin 12a)
- Il12b (interleukin 12b)
- Il18rap (interleukin 18 receptor accessory protein)
- Il21 (interleukin 21)
- Klrb1c (killer cell lectin-like receptor subfamily B member 1C)
- Klrd1 (killer cell lectin-like receptor, subfamily D, member 1)
- Klre1 (killer cell lectin-like receptor family E member 1)
- Klri1 (killer cell lectin-like receptor family I member 1)
- Klri2 (killer cell lectin-like receptor family I member 2)
- Klrk1 (killer cell lectin-like receptor subfamily K, member 1)
- Lag3 (lymphocyte-activation gene 3)
- Lamp1 (lysosomal-associated membrane protein 1)
- Nectin2 (nectin cell adhesion molecule 2)
- Pik3c3 (phosphatidylinositol 3-kinase catalytic subunit type 3)
- Pvr (poliovirus receptor)
- Raet1b (retinoic acid early transcript beta)
- Raet1c (retinoic acid early transcript gamma)
- Raet1e (retinoic acid early transcript 1E)
- Rasgrp1 (RAS guanyl releasing protein 1)
- Sh2d1a (SH2 domain containing 1A)
- Sh2d1b2 (SH2 domain containing 1B2)
- Slamf6 (SLAM family member 6)
- Stat5a (signal transducer and activator of transcription 5A)
- Stat5b (signal transducer and activator of transcription 5B)
- Ulbp1 (UL16 binding protein 1)
- Vav1 (vav guanine nucleotide exchange factor 1)

GO term: positive regulation of natural killer cell mediated immunity
Any process that activates or increases the frequency, rate, or extent of natural killer cell mediated immunity.
Identifier: GO:0002717
Synonyms: positive regulation of NK cell mediated immunity; up regulation of natural killer cell mediated immunity; up-regulation of natural killer cell mediated immunity; upregulation of natural killer cell mediated immunity
Parent terms: is a positive regulation of lymphocyte mediated immunity; is a regulation of natural killer cell mediated immunity; is a positive regulation of innate immune response
Regulates: positively regulates natural killer cell mediated immunity
Child terms with annotated genes: positive regulation of natural killer cell cytokine production (6); positive regulation of natural killer cell mediated immune response to tumor cell (8); positive regulation of natural killer cell mediated cytotoxicity (37)
